Organism: Mus musculus
Source: miEAA, NPInter precursor

microRNAs (1):
mmu-mir-21a

microRNA set: NONMMUG034756
